Disease: amelogenesis imperfecta type 2A1
Species: Mus musculus
Database: Alliance of Genome Resources disease annotations
Description: An amelogenesis imperfecta that has material basis in homozygous mutation in the kallikrein-4 gene (KLK4) on chromosome 19q13.
Identifier: DOID:0110057
Synonyms: AI2A1; amelogenesis imperfecta, hypomaturation type, IIA1; amelogenesis imperfecta pigmented hypomaturation type; amelogenesis imperfecta pigmented hypomaturation type 1; amelogenesis imperfecta type IIA1; KLK4-RELATED CONDITION
Parent terms: is a autosomal recessive disease; is a Amelogenesis Imperfecta Hypomaturation Type
Evidence codes: IEA electronic annotation

Associated genes (1):
- Klk4 (kallikrein related-peptidase 4 (prostase, enamel matrix, prostate)): implicated via orthology, IEA based on KLK4 (Hsa)
